Gene set: TG(16:1(9Z)/22:2(13Z,16Z)/22:5(4Z,7Z,10Z,13Z,16Z))
Species: Homo sapiens
Database: Harmonizome dataset HMDB Metabolites of Enzymes
Link: http://www.hmdb.ca/metabolites/HMDB48867
Set type: metabolite
Association: protein-metabolite associations by manual literature curation
Measurement: association by literature curation

Genes (34):
APOC3, CPT1A, LIPF, PNLIPRP1, APOA4, CPT2, CPT1B, LIPC, PNLIP, MOGAT1, LPL, P4HB, LIPG, APOA1, SLC27A1, PNPLA3, MTTP, PNPLA4, CEL, LIPE, APOE, PNLIPRP2, APOB, CES1, MOGAT2,
CETP, LIPA, PLB1, DGAT1, MOGAT3, CD36, DGAT2, MGLL, APOA5
